carboxylic ester hydrolase activity (GO:0052689)
Mus musculus, miEAA, GO Annotations indirect mature

microRNAs (15):
mmu-miR-124-3p mmu-miR-128-3p mmu-miR-129-1-3p mmu-miR-129-2-3p mmu-miR-186-5p mmu-miR-1896 mmu-miR-203-3p mmu-miR-298-5p mmu-miR-3064-5p mmu-miR-3085-3p mmu-miR-3087-3p mmu-miR-3093-3p mmu-miR-3470b mmu-miR-5101 mmu-miR-709
